# Intrusion symptom

Organism: Homo sapiens
Source: Human Phenotype Ontology gene annotations

Unintentional re-experiencing of a traumatic event involves symptoms that typically include sensory impressions and emotional responses stemming from the trauma. These symptoms seem to lack a sense of time perspective and context.

Genes with this phenotype in their diseases (1):
- CPOX (coproporphyrinogen oxidase): Hereditary coproporphyria (ORPHA:79273, occasional)

Identifier: HP:0032936
Synonyms: Re-experiencing symptom
Parent terms: is a Maladaptive fear-related cognitions
